Organism: Homo sapiens
Source: Harmonizome dataset NURSA Protein Complexes
Set type: protein complex
Association: protein-protein complex associations by identification of protein in complex recovered using IP-MS
Measurement: protein complex by immuno-precipitation followed by mass spectrometry

Genes (275):
ACTB, ACTC1, ACTN4, AHSA1, ALDOA, ANAPC4, ANLN, ANXA1, ANXA2, ARFGAP1, ARFGAP3, ARHGEF2, ASS1, ATR, BAG2, C4B, CAD, CANX, CCAR2, CCDC25, CCT3, CCT4, CCT5, CCT6A, CCT8,
CHERP, CKAP5, CLASP2, CNOT1, CSE1L, CSTA, CTTN, DCD, DDB1, DDX17, DDX39A, DDX3Y, DDX5, DDX52, DHX15, DHX9, DIAPH3, DMAP1, DNAJA1, DNM1L, DNM2, DSG1, DSP, DYNC1H1, EEF1A1,
EEF1A2, EEF1B2P3, EEF1D, EEF1G, EEF2, EFTUD2, EIF2S1, EIF3B, EIF3CL, EIF3D, EIF3J, EIF4A1, EIF4A2, EIF4A3, EIF4G1, ELAVL1, ENKD1, ENO1, EPRS1, FASN, FEN1, FLNA, FNBP4, FOXP1, FTH1,
G3BP1, GAPDH, GAPVD1, GARS1, GATAD2A, GATAD2B, GCN1, GEMIN5, GPI, GTF2I, GTF3C5, H1-1, HDAC1, HDLBP, HELLS, HMGB1, HNRNPA1, HNRNPAB, HNRNPC, HNRNPD, HNRNPK, HNRNPLL, HNRNPM, HNRNPU, HSP90AA1,
HSP90AB1, HSP90B1, HSPA1B, HSPA1L, HSPA4, HSPA5, HSPA6, HSPA8, HSPB1, HSPD1, HYOU1, IARS1, ILF2, IMPDH2, INTS4, IQGAP1, KHDRBS1, KHSRP, KIF26A, KPNB1, LARS1, LDHA, LDHB, LMNA, LMO7,
LUC7L3, MAD1L1, MAGED2, MARS1, MATR3, MKI67, MOB1A, MSH6, MTA2, MYH14, MYH9, NACA, NACC1, NCAPG, NDRG1, NHSL1, NIBAN2, NOLC1, NPM1, NUCLEOLIN, NUDC, NUMA1, NUP155, OSBPL3, PARP1,
PCBP1, PCBP2, PCNA, PDCD6IP, PDIA4, PDXDC1, PEBP1, PGK1, PHF3, PHGDH, PKM, PLEKHA4, PNN, POLD1, PPP1CB, PRDX1, PRDX2, PRDX6, PRKCSH, PRKDC, PRPF40A, PRPF8, PSAT1, PSIP1, PSMA2,
PSMB3, PSMB5, PSMC6, PSMD11, PTBP1, PUF60, RAB33B, RACGAP1, RAN, RANGAP1, RBM25, RBM39, RCN1, RFC2, RFC3, RFX5, RIF1, RPL11, RPL13A, RPL18, RPL21, RPL3, RPL6, RPL7, RPL7A,
RPL8, RPLP0, RPRD2, RPS2, RPS27A, RPS4Y1, RPS7, RPS8, RRM2, RUVBL1, RUVBL2, S100A7, SCAF11, SCAF4, SEC16A, SERBP1, SET, SF3B3, SFN, SFPQ, SMARCA4, SMARCC2, SMC4, SND1, SNRNP200,
SNRNP70, SNRPB2, SPTAN1, SRRM2, STAT3, TAF15, TALDO1, TARDBP, TARS1, TCOF1, TKT, TLN1, TOP2A, TPI1, TPR, TPX2, TRIM21, TRIM25, TRIM28, TRIP13, TUBA1B, TUBA3E, TUBB, TUBB4B, TUBB6,
TXLNA, U2AF1, U2AF2, UBA1, UBE2Z, UBXN1, USO1, USP39, VARS1, VAT1, VCP, VIM, VPS13A, WDFY4, WDR5, WRNIP1, XPO1, YLPM1, YWHAE, YWHAG, YWHAQ, YWHAZ, ZHX1, ZHX2, ZNF106

Gene set: BL587 (FEN1)
